# short-chain 2-methyl fatty acyl-CoA dehydrogenase activity

Organism: Gallus gallus
Source: Gene Ontology annotations
Aspect: molecular function
Evidence codes: IEA electronic annotation

Catalysis of the reaction: Catalysis of the reaction: a short-chain 2-methyl fatty acyl-CoA + H+ + oxidized [electron-transfer flavoprotein] = a short-chain (2E)-2-methyl-2-enoyl-CoA + reduced [electron-transfer flavoprotein].

Genes annotated directly (2):
- ACAD8 (acyl-CoA dehydrogenase family member 8): enables, IEA
- ACADSB (acyl-CoA dehydrogenase, short/branched chain): enables, IEA

Identifier: GO:0003853
Parent terms: is a short-chain fatty acyl-CoA dehydrogenase activity
